# GCCUGUC

Organism: Homo sapiens
Source: miEAA, miRBase Seed family mature

microRNAs (1):
hsa-miR-214-5p
